exocrine pancreas development
Bos taurus, Gene Ontology annotations

The process whose specific outcome is the progression of the exocrine pancreas over time, from its formation to the mature structure. The exocrine pancreas produces and store zymogens of digestive enzymes, such as chymotrypsinogen and trypsinogen in the acinar cells.

Identifier: GO:0031017
Parent terms: is a gland development; part of pancreas development; part of exocrine system development; part of digestive system development
Aspect: biological process
Evidence codes: IEA electronic annotation; ISS sequence or structural similarity

Genes annotated directly (2):
- PTF1A (pancreas associated transcription factor 1a): involved in, IEA
- SRP54 (signal recognition particle 54): involved in, ISS
